negative regulation of fatty acid beta-oxidation
Mus musculus, Gene Ontology annotations

Any process that stops, prevents, or reduces the frequency, rate or extent of fatty acid beta-oxidation.

Identifier: GO:0031999
Synonyms: down regulation of fatty acid beta-oxidation; down-regulation of fatty acid beta-oxidation; downregulation of fatty acid beta-oxidation
Parent terms: is a regulation of fatty acid beta-oxidation; is a negative regulation of fatty acid oxidation; is a negative regulation of lipid catabolic process
Regulates: negatively regulates fatty acid beta-oxidation
Aspect: biological process
Evidence codes: IDA direct assay; IEA electronic annotation; IMP mutant phenotype; ISO sequence orthology; ISS sequence or structural similarity

Genes annotated directly (6):
- Acacb (acetyl-Coenzyme A carboxylase beta): involved in, IMP (occurs in soleus muscle; occurs in hepatocyte) PMID:12920182; IMP (occurs in adipocyte) PMID:15677334
- Akt1 (Akt serine/threonine kinase 1): involved in, IEA; ISO
- Cnr1 (cannabinoid receptor 1): involved in, ISO
- Etfbkmt (electron transfer flavoprotein beta subunit lysine methyltransferase): involved in, IMP PMID:25023281; ISS; IEA; ISO
- Mfsd2a (MFSD2 lysolipid transporter A, lysophospholipid): acts upstream of or within, IMP (occurs in brown adipose tissue) PMID:23209793
- Plin5 (perilipin 5): involved in, IDA PMID:21885430; IMP PMID:22532565; IDA PMID:22675471
